Organism: Homo sapiens
Source: miEAA, miRTarBase mature

microRNAs (4):
- hsa-miR-1295b-3p
- hsa-miR-221-3p
- hsa-miR-24-3p
- hsa-miR-3671

microRNA set: TDRP
